AMMECR1 (Homo sapiens): relations recorded in curated interaction databases

AMMECR1 interacts with ADAMTSL4 (IntAct/BioGRID) [PMID 25416956, 26871637, 31515488]; AXIN1 (IntAct) [PMID 21304492]; AXIN2 (IntAct) [PMID 21304492]; CALCOCO2 (IntAct/BioGRID) [PMID 25416956, 31515488, 32296183]; CLP1 (IntAct/BioGRID) [PMID 26186194, 28514442]; CSNK1G1 (IntAct) [PMID 21304492]; CUL3 (BioGRID) [PMID 35563538]; CYSRT1 (IntAct) [PMID 32296183]; EFEMP2 (IntAct/BioGRID) [PMID 26871637, 32296183]; ELAVL1 (BioGRID) [PMID 19322201]; GFER (IntAct/BioGRID) [PMID 26186194, 28514442, 33961781]; GSK3B (IntAct) [PMID 21304492]; HINT1 (BioGRID) [PMID 33961781]; HNRNPF (IntAct/BioGRID) [PMID 28514442, 33961781]; HOXA1 (IntAct/BioGRID) [PMID 32296183]; HR (IntAct/BioGRID) [PMID 32296183]; KIAA1191 (BioGRID) [PMID 35831314]; KRTAP10-1 (BioGRID) [PMID 26871637]; KRTAP10-3 (BioGRID) [PMID 26871637]; KRTAP10-8 (IntAct/BioGRID) [PMID 26871637]; LRP6 (IntAct) [PMID 21304492]; MAX (BIND) [PMID 12808131]; MEOX2 (BioGRID) [PMID 26871637]; MTSS2 (BioGRID) [PMID 33961781]; MYC (BIND) [PMID 12808131].
AMMECR1 interacts with NR2C2 (BioGRID) [PMID 30463901]; PPIL4 (IntAct/BioGRID) [PMID 26186194, 28514442]; PPP3CC (BioGRID) [PMID 33961781]; PRAME (BioGRID) [PMID 33961781]; PRIM2 (BioGRID) [PMID 33961781]; RBPMS (IntAct/BioGRID) [PMID 25416956, 31515488]; SLC31A1 (BioGRID) [PMID 33961781]; TAF1 (BIND) [PMID 12808131]; TEKT4 (IntAct/BioGRID) [PMID 32296183]; TNS2 (IntAct/BioGRID) [PMID 26871637]; TRIM27 (IntAct/BioGRID) [PMID 26871637]; TSEN54 (IntAct/BioGRID) [PMID 26186194, 28514442, 33961781]; ZNF124 (IntAct/BioGRID) [PMID 32296183]; ZNF507 (IntAct/BioGRID) [PMID 28514442]; ZNF703 (BioGRID) [PMID 26186194].